Phenotype: mitotic spindle assembly checkpoint override
Species: Schizosaccharomyces pombe
Database: PomBase single-locus phenotype annotations
Description: A cellular process phenotype in which a mitotic cell cycle arrest that normally occurs in response to mitotic cell cycle spindle assembly checkpoint signaling does not occur. As a result, the septation initiation network (SIN) signaling pathway is activated despite activation of the mitotic spindle assembly checkpoint (SAC). Normally, under conditions that activate the SAC, SIN activation is inhibited and the cell cycle arrests in anaphase. In this phenotype, premature SIN activation leads to premature cytokinesis and the formation of cut cells.
Identifier: FYPO:0004537
Synonyms: abolished response to mitotic cell cycle spindle assembly checkpoint signaling; mitotic cell cycle spindle assembly checkpoint override; mitotic SAC override; septation initiation signaling activation in presence of active mitotic spindle assembly checkpoint; SIN activation in presence of active mitotic SAC
Parent terms: is a abnormal response to mitotic cell cycle spindle assembly checkpoint signaling

Genes whose perturbation gives this phenotype (4):
- alp4 (gamma tubulin complex GCP2 subunit Alp4): alp4-1891 (unknown, Not assayed or wild type, microscopy) PMID:11952833
- alp6 (gamma tubulin complex GCP3 subunit Alp6): alp6-719 (unknown, Not assayed or wild type, microscopy) PMID:11080156
- dma1 (mitotic spindle checkpoint ubiquitin ligase Dma1): dma1delta (deletion, microscopy) PMID:24055157
- sid4 (SIN component scaffold protein Sid4): sid4-T275A (amino_acid_mutation, Not assayed or wild type, microscopy) PMID:24055157
